# GSX1 (GS homeobox 1)

Organism: Homo sapiens
Source: ChEA3 tissue library, brain
Content: genes co-expressed with the factor in samples of this tissue

Co-expressed genes (300):
OR5D16, OR5BB1P, RP11-288D15.1, HHAT, CYP2AB1P, GNPDA1, MTND4P26, CYP21A1P, CAPRIN1, BFSP1, FOXD2, PSMC1P10, CIR1P2, NSUN5P2, ADAMTS7P1, IRX3, RGMA, CTB-63M22.1, IGBP1P3, IGHVII-23-1, RPS13, ZNF92P1Y, SOX3, RP11-332G1.1, RPSA,
ATXN7L3B, TUBB3P1, RPL21P12, TAS2R6P, HES4, GOLPH3, AC006386.1, AC012005.1, STAB1, RPS21, ELOCP31, HES5, RPL10A, RPS2, RPL35, RP11-677O4.4, RPL7A, RP11-241F15.3, TCF3, RPL13, RPL27, RPS25, MED15P9, RPS23P2, RPS5,
AC000089.3, ZNF90, NDUFS6, CTC-360G5.8, RPL36, RP4-725G10.3, RPS6P2, RPL21P7, RP11-452G18.2, JAGN1, RPL28, AC090498.1, BTF3, RP4-765C7.2, RP11-691N7.6, EIF3CL, DTX4, RPS6, AC093106.4, SCNM1, PRDM13, DCST1, RPL18, OOEP, TSPYL5,
SNRPA, NPPC, CPSF3, RPL11, NACA, DNAJA1P3, RP11-621K7.1, RCC1, NME1, RPS29, MRPS35P2, RP11-314A20.1, IGDCC3, RP5-824H1.1, RP11-507A3.1, MRPL20P1, H2AX, RP11-421B23.2, RP11-427G18.1, RP6-29D12.2, BTG4P1, AE000659.41, RPL23AP76, USP9YP8, RP4-813F11.3,
RP4-655L22.5, RP11-275O4.4, PGBD4P6, TRAJ50, CTD-2054H24.1, RP11-366N18.5, PRR20FP, AP000350.8, LL22NC03-23C6.15, ZNF736P2Y, IGHV1-12, SEPTIN14P24, CTD-3216D2.4, RP5-1004I9.2, MTND5P34, TRAPPC2P4, CTD-2331H12.9, RP11-313I2.6, RP11-464I4.1, RP11-378N18.1, MTND3P20, RP5-1014O16.9, AC006070.12, RP11-473E1.1, RP3-433G13.1,
RAB9AP1, RAB9AP3, CTHRC1P1, RCC2P2, RFPL4AP7, RP11-1396O13.14, ELOCP12, ELOCP6, AC005042.1, AC006499.9, AC008622.1, AC010518.2, AC011380.1, AC012363.1, AC016734.1, AC022210.1, AC026449.1, AC055866.1, AC063956.1, AC063956.2, AC069499.1, AC073130.2, AC098784.1, AC104581.1, AC105009.1,
AL135842.1, AL138751.1, AL158839.1, AL162426.1, AL356135.1, AP001888.1, CH17-184J24.5, CR759815.1, CR847794.1, CT476828.15, CT476828.7, CT476828.8, GU182339.12, GU182339.6, GU182343.5, GU182347.12, GU182352.6, GU182354.3, GU182354.5, GU182358.3, IGHD1-1, IGHD1-14, IGHD1-20, IGHD1-26, IGHD1-7,
IGHD1OR15-1A, IGHD1OR15-1B, IGHD2-15, IGHD2-2, IGHD2-21, IGHD2-8, IGHD3-16, IGHD3-22, IGHD3-3, IGHD3-9, IGHD4-11, IGHD4-17, IGHD4-23, IGHD4-4, IGHD4OR15-4A, IGHD4OR15-4B, IGHD5-12, IGHD5-18, IGHD5-24, IGHD5-5, IGHD5OR15-5A, IGHD5OR15-5B, IGHD6-13, IGHD6-19, IGHD6-25,
IGHD6-6, IGHD7-27, IGHVIII-22-2, MICG, NMTRS-TGA3-1, RP1-66C13.2, RP11-145M9.2, RP11-157B13.10, RP11-324E6.8, RP11-467N20.8, RP4-655C5.7, RP6-166C19.18, RP6-166C19.23, TEX28P1, TEX28P2, TRBD1, TRDD1, TRDD2, TRDD3, USP9YP24, VN1R105P, WI2-1043J20.1, XXBAC-BCX105G6.11, ZNF736P12Y, GU182353.5,
GU182355.5, IGHJ1P, IGHD2OR15-2A, IGHD2OR15-2B, IGLV3-30, GU182360.3, RP11-1437A8.2, RP11-395E19.5, RP11-586K12.7, KRT18P53, AL049872.1, AC018902.1, CH17-184J24.3, CH17-184J24.4, CH17-220P3.1, CH17-220P3.2, CH17-220P3.3, RP11-564H18.1, TSPY16P, RP5-1021I20.7, AC007322.5, REXO1L9P, RP11-453N3.7, RP11-27G13.5, RP11-651H2.1,
TSPY18P, TSPY19P, TRBJ2-1, RP11-147B8.3, AC009121.1, MTND1P1, IGKV2-36, RP11-468N14.3, IGHVII-67-1, ELOCP35, TSPY21P, RP11-434J24.3, RP11-373F14.1, AC078974.2, RP11-552E4.4, PPBPP1, IGLJ4, RP11-163I18.2, RP6-166C19.17, RP6-166C19.20, RP11-429G17.2, IGHVIII-26-1, PTP4A1P5, SPRR2C, HSFY7P,
HSFY8P, LL22NC03-102D1.16, LCE3B, RP11-790L1.3, IGHV1-14, IGHV3-65, IGHVIII-67-3, ZYXP1, AC010518.3, IGKV2-4, RP11-736K12.1, MTND2P3, CT47A6, RP1-197O17.3, RP11-56L13.6, RP11-443C10.3, CDY2B, IGKV2D-19, IGHJ2P, IGKV3D-31, RP11-100N3.2, IGHVII-65-1, IGKV2D-36, RP11-408E5.8, RP11-390C19.1
